TG(20:5(5Z,8Z,11Z,14Z,17Z)/22:6(4Z,7Z,10Z,13Z,16Z,19Z)/22:5(7Z,10Z,13Z,16Z,19Z))
Homo sapiens, Harmonizome dataset HMDB Metabolites of Enzymes

Link: http://www.hmdb.ca/metabolites/HMDB55798
Set type: metabolite
Association: protein-metabolite associations by manual literature curation
Measurement: association by literature curation

Genes (34):
APOA1, APOA4, APOA5, APOB, APOC3, APOE, CD36, CEL, CES1, CETP, CPT1A, CPT1B, CPT2, DGAT1, DGAT2, LIPA, LIPC, LIPE, LIPF, LIPG, LPL, MGLL, MOGAT1, MOGAT2, MOGAT3,
MTTP, P4HB, PLB1, PNLIP, PNLIPRP1, PNLIPRP2, PNPLA3, PNPLA4, SLC27A1
